Organism: Sus scrofa
Source: Gene Ontology annotations
Aspect: cellular component
Evidence codes: IBA biological aspect of ancestor; IEA electronic annotation; ISS sequence or structural similarity

Genes annotated directly (5):
- GTSF1 (gametocyte specific factor 1): is active in, IEA
- DDX4 (DEAD-box helicase 4): located in, ISS
- TDRD9 (tudor domain containing 9): located in, IEA
- TDRKH (tudor and KH domain containing): located in, IEA
- MAEL (maelstrom spermatogenic transposon silencer): is active in, IBA | located in, ISS

GO term: piP-body
A P granule that contains the PIWIL4-TDRD9 module, a set of proteins that act in the secondary piRNA pathway.
Identifier: GO:0071547
Parent terms: is a P granule
